# negative regulation of extrinsic apoptotic signaling pathway via death domain receptors

Organism: Rattus norvegicus
Source: Gene Ontology annotations
Aspect: biological process
Evidence codes: IBA biological aspect of ancestor; IEA electronic annotation; IMP mutant phenotype; ISO sequence orthology; ISS sequence or structural similarity

Any process that stops, prevents or reduces the frequency, rate or extent of extrinsic apoptotic signaling pathway via death domain receptors.

Genes annotated directly (9):
- Pea15 (proliferation and apoptosis adaptor protein 15): acts upstream of or within, ISO | involved in, IBA; IEA; ISO
- Grina (glutamate ionotropic receptor NMDA type subunit associated protein 1): involved in, IBA
- Cflar (CASP8 and FADD-like apoptosis regulator): acts upstream of or within, ISO | involved in, ISO
- Rnf34 (ring finger protein 34): involved in, ISS; IBA; ISO
- Faim (Fas apoptotic inhibitory molecule): acts upstream of or within, ISO | involved in, IBA
- Rffl (ring finger and FYVE-like domain containing E3 ubiquitin protein ligase): involved in, ISS; IBA; ISO
- Gsk3b (glycogen synthase kinase 3 beta): involved in, ISS; ISO
- Faim2 (Fas apoptotic inhibitory molecule 2): acts upstream of or within, ISO | involved in, IBA
- Nol3 (nucleolar protein 3): involved in, IMP PMID:12191471; IMP PMID:15383280

Genes annotated directly: involved in, ISO (9):
- Arhgef2 (Rho/Rac guanine nucleotide exchange factor 2)
- Serpine1 (serpin family E member 1)
- Brca1 (BRCA1, DNA repair associated)
- Ybx3 (Y box binding protein 3)
- Ddx3x (DEAD-box helicase 3, X-linked)
- Fgg (fibrinogen gamma chain)
- Hmox1 (heme oxygenase 1)
- Icam1 (intercellular adhesion molecule 1)
- Fga (fibrinogen alpha chain)

Genes annotated directly: acts upstream of or within, ISO (9):
Bcl2l1, Tnfrsf22, Raf1, Hmgb2, Itprip, Hmgb2l1, Hgf, Hmgb2l2, Dapk1

Genes annotated directly: involved in, IEA; ISO (5):
Fgb, Gpx1, Tnfaip3, Sfrp2, Tmbim1

Further genes annotated to more specific terms (3):
Mir221, Park7, Mir222

Identifier: GO:1902042
Synonyms: down regulation of extrinsic apoptotic signaling pathway via death domain receptors; down-regulation of extrinsic apoptotic signaling pathway via death domain receptors; downregulation of extrinsic apoptotic signaling pathway via death domain receptors
Parent terms: is a regulation of extrinsic apoptotic signaling pathway via death domain receptors; is a negative regulation of extrinsic apoptotic signaling pathway
Regulates: negatively regulates extrinsic apoptotic signaling pathway via death domain receptors
Child terms with annotated genes: negative regulation of TRAIL-activated apoptotic signaling pathway (3)
